tRNA pseudouridine(38/39) synthase activity
Canis lupus familiaris, Gene Ontology annotations

Catalysis of the reaction: uridine(38/39) in tRNA = pseudouridine(38/39) in tRNA. Modifies uridine(38) and/or uridine(39) in tRNA.

Identifier: GO:0160154
Parent terms: is a tRNA pseudouridine synthase activity
Aspect: molecular function
Evidence codes: IEA electronic annotation

Genes annotated directly (1):
- PUS3 (pseudouridine synthase 3): enables, IEA
